negative regulation of T-helper 17 cell lineage commitment
Bos taurus, Gene Ontology annotations

Any process that stops, prevents or reduces the frequency, rate or extent of T-helper 17 cell lineage commitment.

Identifier: GO:2000329
Synonyms: negative regulation of T-helper 17 cell fate commitment; negative regulation of Th17 cell lineage commitment; negative regulation of Th17 fate commitment
Parent terms: is a negative regulation of cell fate commitment; is a negative regulation of T-helper 17 cell differentiation; is a regulation of T-helper 17 cell lineage commitment
Regulates: negatively regulates T-helper 17 cell lineage commitment
Aspect: biological process
Evidence codes: IEA electronic annotation

Genes annotated directly: involved in, IEA (4):
- CD69 (CD69 molecule)
- JAK3 (Janus kinase 3)
- LOXL3 (lysyl oxidase like 3)
- TBX21 (T-box transcription factor 21)
